patterned macular dystrophy
Homo sapiens, Rat Genome Database disease ontology annotations

A macular degeneration characterized by abnormal accumulation of lipofuscin in the retinal pigment epithelium in a distinct pattern, patterns include; reticular ('fishnet-like'), macroreticular ('spider-shaped'), and butterfly-shaped.

Identifier: DOID:0060863
Synonyms: butterfly dystrophy of retinal pigment epithelium; butterfly-shaped pigmentary macular dystrophy; butterfly-shaped pigment dystrophy of the fovea; patterned dystrophy of retinal pigment epithelium
Parent terms: is a dystrophies primarily involving the retinal pigment epithelium; is a macular degeneration
Child terms with annotated genes: patterned macular dystrophy 2 (1); patterned macular dystrophy 3 (1); patterned macular dystrophy 1 (1)
Evidence codes: EXP inferred from experiment; IAGP association of genotype and phenotype

Genes annotated directly (4):
- HTRA1 (HtrA serine peptidase 1): susceptibility, IAGP PMID:22893068
- PRPH2 (peripherin 2): EXP from CTD; IAGP from ClinVar; IAGP from ClinVar PMID:10627133; 7 more
- MAPKAPK3 (MAPK activated protein kinase 3): EXP from CTD
- CTNNA1 (catenin alpha 1): EXP from CTD PMID:26691986
